microRNA set: P-type monovalent copper transporter activity (GO:0140581)
Species: Homo sapiens
Database: miEAA, GO Annotations indirect mature

microRNAs (30):
hsa-miR-335-5p hsa-miR-5583-3p hsa-miR-3529-3p hsa-miR-567 hsa-miR-5688 hsa-miR-122-5p hsa-miR-511-3p hsa-miR-6867-5p hsa-miR-495-3p hsa-miR-92a-3p hsa-miR-4501 hsa-miR-1277-5p hsa-miR-223-5p hsa-miR-493-5p hsa-miR-5011-5p hsa-miR-32-5p hsa-miR-4517 hsa-miR-3065-5p hsa-miR-5579-5p hsa-miR-92b-3p hsa-miR-320a-3p hsa-miR-3924 hsa-miR-7-2-3p hsa-miR-7-1-3p hsa-miR-297
hsa-miR-1257 hsa-miR-190a-3p hsa-miR-5580-3p hsa-miR-9-5p hsa-miR-148b-3p
